Organism: Rattus norvegicus
Source: Rat Genome Database disease ontology annotations
Evidence codes: ISO sequence orthology

Genes annotated directly (1):
- Myo3a (myosin IIIA): ISO from OMIM; ISO from ClinVar PMID:25741868

Disease: autosomal dominant nonsyndromic deafness 90
An autosomal dominant nonsyndromic deafness that has material basis in heterozygous mutation in the MYO3A gene on chromosome 10p12.
Identifier: DOID:0070607
Synonyms: Deafness, autosomal dominant 90; DFNA90; HEARING LOSS, AUTOSOMAL DOMINANT 90
Parent terms: is a autosomal dominant nonsyndromic deafness
